Organism: Homo sapiens
Source: ChEA3 tissue library, heart
Content: genes co-expressed with the factor in samples of this tissue

Co-expressed genes (300):
HOXA1, TUBA1C, MMP9, CDX1, WNT3, HOXB8, VENTX, SH3BP1, RRP7A, ZNRF1, RPS21, NODAL, DRC7, SLC5A2, HOXB6, RFPL2, TMEM184A, PAQR7, NTS, NUP37, COXFA4L3, HMGB1P5, NUTF2, RPL13P12, SP5,
CTD-2311M21.2, CD72, COCH, SNX10, DDX19B, TIMM9, GSC, EMG1, SCG3, NKX6-2, AC241585.1, ASRGL1, GPR78, TMC7, GFER, UBE2L3, MRGBP, AC241377.1, NBDY, HMX1, CA2, RPL23AP65, EMX1, FKBP4, SDR16C5,
ARHGEF19, PHKG2, GPN1, SLC37A4, RP11-465B22.3, WDR77, CARHSP1, MED4, ANXA2R, KCNG1, RPL13, RPL13AP7, EIF2B2, ZNF385C, METTL1, TRABD2B, TREH, RP11-574K11.31, HOXB7, GCSH, TEN1-CDK3, CLVS1, TMEM258, ZDHHC4, NSFL1C,
RBM47, FAM161B, U47924.6, HOATZ, ORAI1, MED6, OIP5, SLC6A17, SHISA6, SERPINB9, OCIAD2, RAMAC, CALCB, MRPS18C, CHCHD5, EBPL, KCNE3, ANKRD19P, TNFSF14, MCMDC2, UGT2B11, LRRC75A, PLEKHO1, PLAC8, NKD1,
TMEM256, NOB1, MRPS6, TMA7, NTAQ1, POLR1H, RNF26, COX7A2L, OVOL1, UPK1A, CWC15, GJB3, MACC1, TTC4, RP3-337H4.6, EIF4E2, DNMT3L, MRGPRF, HOXB5, SLX1B, MMP25, ESPN, COX16, GPR55, KCNE5,
KNOP1, LIMD2, HOXB2, HAUS5, FTH1P16, SEM1, FADD, BAIAP3, ZIC2, EGFLAM, ZNF232, ATG9B, JMJD8, FRG1HP, BICDL2, ZNF600, TUBBP5, CD177, CTSE, THAP3, TCL1B, APOBEC3B, ZYG11A, NUS1, MNAT1,
CORO2A, PHF24, FOXF1, OR7E38P, LHX1, CER1, KCNK15, CRISPLD1, PSMD7, RITA1, RELT, BRD3OS, CENPW, RSRC1, BMS1, RP11-434D12.1, KCTD14, EEF2KMT, GRP, RNF126, ENHO, TMPRSS11E, CFAP92, HOXA9, OCLN,
RIPK4, EVX1, CD99P1, ATP12A, RGS16, MYCBP, ARSL, RAB42, FAM86B3P, FGF17, MIXL1, APOBEC3F, FAM86C1P, SHISAL2B, SLC44A3-AS1, GEMIN6, CHRNA5, CRB1, ATG101, SDCBP2, DONSON, LEMD1, DLL3, HOXA10, TMEM265,
DLX6, MRPS2, MESP1, PYM1, OR7E12P, ABCC6P1, EXOC3L2, XKR4, RECQL4, RUSC1, Z97634.3, TBX6, PROSER2, DNAAF1, CCDC157, RNF2, DLX4, RP11-542C16.2, BEAN1, TJP3, RTP1, MANEAL, EOMES, TMEM98, PNP,
LPAR4, TM4SF19, FAM86EP, FLVCR2, DPH3, TAF12, CCDC175, KDM4D, KAZN, PCBP2, SYP, AC245100.1, ERVK3-1, CCDC33, SLX1A, LLNLF-173C4.1, PHB1, GNPNAT1, PA2G4, DDC, MYG1, GABARAP, TEPSIN, LRRC74B, CTD-2574D22.6,
KRT16P1, SLC6A15, CCDC86, NOTUM, SLITRK5, PDXDC1, BPHL, TZMP1, GNB5, PRPF18, PCDH8, CKS1B, DKK4, ING5, TMEM92, ATP6V0D2, ARHGEF38, PCTP, CENPBD1P, ZNF341, NUDT14, RP11-515E23.1, VCF2, BANP, C19orf33,
CFAP410, RCAN3, RP11-423H2.1, ODF2, PCBP2P1, DLX3, NIFK, GDF7, SGO1, LSM3, CENPV, TMEM191A, AC008132.13, ANKRD18CP, OR7E14P, RHOXF1P1, MSH5-SAPCD1, BDKRB2, ANKRD13C-DT, SULT1A3, RP3-454G6.2, FAM174B, SERHL2, SURF6, RNF2P1

Transcription factor: MSX1 (msh homeobox 1)
